response to odorant
Rattus norvegicus, Gene Ontology annotations

Any process that results in a change in state or activity of a cell or an organism (in terms of movement, secretion, enzyme production, gene expression, etc.) as a result of an odorant stimulus. An odorant is any substance capable of stimulating the sense of smell.

Identifier: GO:1990834
Parent terms: is a response to chemical
Aspect: biological process
Evidence codes: IEA electronic annotation; IEP expression pattern; ISO sequence orthology

Genes annotated directly (12):
- Cfap69 (cilia and flagella associated protein 69): involved in, ISO
- Cngb1 (cyclic nucleotide gated channel subunit beta 1): involved in, IEA; ISO
- Cntnap2 (contactin associated protein 2): involved in, ISO
- Ctsh (cathepsin H): involved in, IEP PMID:23103411
- Ctsl (cathepsin L): involved in, IEP PMID:23103411
- Fgf13 (fibroblast growth factor 13): involved in, IEP PMID:23103411
- Hspa8 (heat shock protein family A (Hsp70) member 8): involved in, IEP PMID:11268007
- Il1r1 (interleukin 1 receptor type 1): involved in, IEP PMID:23103411
- Il4r (interleukin 4 receptor): involved in, IEP PMID:23103411
- Mmp14 (matrix metallopeptidase 14): involved in, IEP PMID:23103411
- Mmp16 (matrix metallopeptidase 16): involved in, IEP PMID:23103411
- Slc24a4 (solute carrier family 24 member 4): involved in, IEA; ISO
